Organism: Homo sapiens
Source: Harmonizome dataset HMDB Metabolites of Enzymes
Set type: metabolite
Association: protein-metabolite associations by manual literature curation
Measurement: association by literature curation

Genes (34):
- PNLIPRP2 (pancreatic lipase related protein 2 (gene/pseudogene))
- PNLIP (pancreatic lipase)
- MGLL (monoglyceride lipase)
- CPT1B (carnitine palmitoyltransferase 1B)
- DGAT2 (diacylglycerol O-acyltransferase 2)
- MTTP (microsomal triglyceride transfer protein)
- APOB (apolipoprotein B)
- CD36 (CD36 molecule (CD36 blood group))
- PNLIPRP1 (pancreatic lipase related protein 1)
- APOA1 (apolipoprotein A1)
- DGAT1 (diacylglycerol O-acyltransferase 1)
- CETP (cholesteryl ester transfer protein)
- PNPLA4 (patatin like domain 4, phospholipase and triacylglycerol lipase)
- CPT2 (carnitine palmitoyltransferase 2)
- MOGAT1 (monoacylglycerol O-acyltransferase 1)
- LIPC (lipase C, hepatic type)
- PNPLA3 (patatin like domain 3, 1-acylglycerol-3-phosphate O-acyltransferase)
- CES1 (carboxylesterase 1)
- P4HB (prolyl 4-hydroxylase subunit beta)
- CPT1A (carnitine palmitoyltransferase 1A)
- PLB1 (phospholipase B1)
- SLC27A1 (solute carrier family 27 member 1)
- MOGAT3 (monoacylglycerol O-acyltransferase 3)
- LIPA (lipase A, lysosomal acid type)
- APOC3 (apolipoprotein C3)
- LIPG (lipase G, endothelial type)
- MOGAT2 (monoacylglycerol O-acyltransferase 2)
- LPL (lipoprotein lipase)
- CEL (carboxyl ester lipase)
- LIPE (lipase E, hormone sensitive type)
- LIPF (lipase F, gastric type)
- APOA4 (apolipoprotein A4)
- APOE (apolipoprotein E)
- APOA5 (apolipoprotein A5)

Gene list: TG(18:1(11Z)/18:4(6Z,9Z,12Z,15Z)/22:1(13Z))
Link: http://www.hmdb.ca/metabolites/HMDB49580
